PIGS (Homo sapiens): relations recorded in curated interaction databases

PIGS interacts with ACAP2 (IntAct/BioGRID) [PMID 27173435]; ADGRE4P (BioGRID) [PMID 33961781]; AP1G2 (BioGRID) [PMID 33961781]; ART4 (BioGRID) [PMID 33961781]; ASPH (BioGRID) [PMID 33961781]; ATP5MK (IntAct/BioGRID) [PMID 26496610]; ATP6V1B1 (BioGRID) [PMID 22939629]; B3GNT3 (BioGRID) [PMID 33961781]; B4GAT1 (BioGRID) [PMID 33961781]; C15orf32 (BioGRID) [PMID 33961781]; C4orf3 (BioGRID) [PMID 33961781]; CA9 (BioGRID) [PMID 28692057]; CALR3 (BioGRID) [PMID 34079125]; CANX (BioGRID) [PMID 35271311]; CCDC47 (BioGRID) [PMID 35271311]; CD7 (BioGRID) [PMID 33961781]; CDC42 (BioGRID) [PMID 31871319]; CFC1 (BioGRID) [PMID 33961781]; CFTR (IntAct) [PMID 26618866, 36012204]; CLPP (BioGRID) [PMID 32628020]; CNTROB (IntAct/BioGRID) [PMID 26496610]; COX4I1 (BioGRID) [PMID 33961781]; CPEB2 (BioGRID) [PMID 22157746]; CSGALNACT2 (BioGRID) [PMID 33961781]; CTSS (BioGRID) [PMID 34709727].
PIGS interacts with DNAJA2 (IntAct/BioGRID) [PMID 26496610]; DNAJC8 (IntAct/BioGRID) [PMID 26496610]; EGFR (BioGRID) [PMID 26344197]; ENPP6 (BioGRID) [PMID 26186194]; ENTPD2 (BioGRID) [PMID 33961781]; ENTPD7 (BioGRID) [PMID 33961781]; ESR2 (BioGRID) [PMID 29509190]; FAM20C (BioGRID) [PMID 32149426]; FANCD2 (IntAct/BioGRID) [PMID 26496610]; FBXO2 (BioGRID) [PMID 33961781]; FBXO6 (BioGRID) [PMID 22268729, 32409323]; FHIP1A (IntAct) [PMID 34882091]; GP9 (BioGRID) [PMID 33961781]; GPAA1 (IntAct/BioGRID/HPRD) [PMID 11483512, 12052837, 12802054, 26496610]; GPR173 (BioGRID) [PMID 33961781]; GPR89A (BioGRID) [PMID 27173435]; GPR89B (IntAct/BioGRID) [PMID 27173435]; GPRC5B (BioGRID) [PMID 33961781]; HLA-DRB1 (BioGRID) [PMID 33961781]; HMOX1 (BioGRID) [PMID 33961781]; HNF4A (BIND) [PMID 14988562]; HS2ST1 (BioGRID) [PMID 33961781]; HSCB (IntAct/BioGRID) [PMID 28380382]; HSPA1L (BioGRID) [PMID 22939629]; HYAL1 (BioGRID) [PMID 33961781].
PIGS interacts with KIRREL2 (BioGRID) [PMID 26186194]; KRT40 (IntAct/BioGRID) [PMID 25416956]; KRTAP1-3 (IntAct/BioGRID) [PMID 32296183]; KRTAP10-3 (BioGRID) [PMID 25416956]; KRTAP10-8 (IntAct/BioGRID) [PMID 25416956]; KRTAP10-9 (IntAct/BioGRID) [PMID 32296183]; KRTAP19-2 (IntAct/BioGRID) [PMID 32296183]; KRTAP2-3 (BioGRID) [PMID 32296183]; KRTAP2-4 (IntAct/BioGRID) [PMID 32296183]; KRTAP6-3 (BioGRID) [PMID 32296183]; KRTAP9-2 (IntAct/BioGRID) [PMID 32296183]; LMAN1 (BioGRID) [PMID 22939629]; LMBR1L (BioGRID) [PMID 31073040]; LPAR1 (BioGRID) [PMID 33961781]; LRRC59 (BioGRID) [PMID 34079125]; LYPD3 (BioGRID) [PMID 26186194, 33961781]; MAPK4 (IntAct/BioGRID) [PMID 32707033]; MICALL2 (IntAct/BioGRID) [PMID 26496610]; MME (BioGRID) [PMID 33961781]; MMS19 (BioGRID) [PMID 22678362]; MYH6 (IntAct/BioGRID) [PMID 26496610]; NBPF19 (BioGRID) [PMID 32296183]; NDUFA9 (IntAct/BioGRID) [PMID 27173435]; NDUFS1 (IntAct/BioGRID) [PMID 27173435]; NOTCH2NLA (IntAct/BioGRID) [PMID 25416956, 32296183].
PIGS interacts with NOTCH2NLC (IntAct) [PMID 32296183]; OTULINL (BioGRID) [PMID 31056421]; PDIA4 (BioGRID) [PMID 34079125]; PIGK (IntAct/BioGRID/HPRD) [PMID 11483512, 12052837, 12802054, 22939629, 26186194, 26496610]; PIGT (IntAct/BioGRID/HPRD) [PMID 11483512, 12052837, 12802054, 22939629, 26496610, 28514442 and 1 more]; PIGU (IntAct/BioGRID/HPRD) [PMID 12802054, 22939629, 26496610]; PLD4 (BioGRID) [PMID 35007762]; PLEKHA4 (BioGRID) [PMID 31091453]; POMK (IntAct/BioGRID) [PMID 32707033]; PPM1A (IntAct/BioGRID) [PMID 26496610]; PRKN (BioGRID) [PMID 35509820]; PRSS50 (IntAct/BioGRID) [PMID 26186194, 28514442, 33961781]; PSCA (BioGRID) [PMID 33961781]; RAB7A (BioGRID) [PMID 34432599]; RAC2 (BioGRID) [PMID 31871319]; RB1CC1 (BioGRID) [PMID 34226595]; RHOA (BioGRID) [PMID 31871319]; RHOD (BioGRID) [PMID 31871319]; RHOF (BioGRID) [PMID 31871319]; RNF4 (BioGRID) [PMID 29180619]; SCAMP2 (BioGRID) [PMID 33961781]; SDHB (BioGRID) [PMID 22939629]; SEC61B (BioGRID) [PMID 34079125]; SF3A2 (IntAct/BioGRID) [PMID 26496610]; SF3B1 (IntAct/BioGRID) [PMID 26496610].
PIGS interacts with SLC15A3 (IntAct/BioGRID) [PMID 30833792]; SLC16A11 (IntAct) [PMID 28666119]; SLC39A4 (BioGRID) [PMID 33961781]; SMPD2 (BioGRID) [PMID 33961781]; SOAT1 (IntAct/BioGRID) [PMID 27173435]; SPPL2B (BioGRID) [PMID 33961781]; STARD3NL (BioGRID) [PMID 33961781]; SYNE3 (BioGRID) [PMID 34079125]; TCTN2 (IntAct/BioGRID) [PMID 26638075]; TCTN3 (IntAct/BioGRID) [PMID 26638075]; TGOLN2 (BioGRID) [PMID 35696571]; THY1 (BioGRID) [PMID 33961781]; TMED10 (BioGRID) [PMID 35271311]; TMEM106B (BioGRID) [PMID 33545068]; TMEM131 (IntAct/BioGRID) [PMID 26496610]; TMEM95 (BioGRID) [PMID 33961781]; TRIM67 (BioGRID) [PMID 36215168]; TRIP6 (IntAct/BioGRID) [PMID 32296183]; TSPAN15 (BioGRID) [PMID 33961781]; TSPAN5 (BioGRID) [PMID 33961781]; TSPAN8 (BioGRID) [PMID 33961781]; TTYH1 (BioGRID) [PMID 33961781]; TUBA4A (HPRD) [PMID 12052837]; TUBB (HPRD) [PMID 12052837]; UNC93B1 (IntAct/BioGRID) [PMID 30833792].
PIGS interacts with VAC14 (BioGRID) [PMID 33961781]; VAPA (BioGRID) [PMID 34079125, 35271311]; VAPB (BioGRID) [PMID 33961781]; VIPR2 (BioGRID) [PMID 33961781]; VIRMA (BioGRID) [PMID 29507755]; VNN2 (IntAct/BioGRID) [PMID 28514442, 33961781]; YIPF5 (IntAct/BioGRID) [PMID 26496610]; ZRANB1 (BioGRID) [PMID 35944360].
PIGS is in a complex with GPAA1 (IntAct/CORUM) [PMID 12802054, 14660601, 14681455, 32156170]; PIGK (IntAct/CORUM) [PMID 12802054, 14660601, 14681455, 32156170]; PIGT (IntAct/CORUM) [PMID 12802054, 14660601, 14681455, 32156170]; PIGU (IntAct/CORUM) [PMID 12802054, 14660601, 14681455, 32156170].